Blood Vessels
Homo sapiens, miEAA, miRWalk Organs mature

microRNAs (6):
hsa-miR-126-3p, hsa-miR-16-5p, hsa-miR-221-3p, hsa-miR-424-5p, hsa-miR-92a-3p, hsa-miR-93-5p
